Organism: Homo sapiens
Source: HGNC gene groups

Members (6):
NTN1, NTN3, NTN4, NTN5, NTNG1, NTNG2

Gene group: Netrins (NTN)
Netrins are a class of proteins involved in axon guidance. They are named after the Sanskrit word 'netr', which means 'one who guides.' Netrins are genetically conserved across nematode worms, fruitflies, frogs, mice, and humans. Structurally, netrin resembles the extracellular matrix protein laminin.   References: PMID:19785719.
Identifier: HGNC group 661
